# regulation of branching involved in prostate gland morphogenesis

Organism: Rattus norvegicus
Source: Gene Ontology annotations
Aspect: biological process
Evidence codes: ISO sequence orthology

Any process that modulates the rate, frequency, or extent of prostate gland branching, the process in which the branching structure of the prostate gland is generated and organized. A branch is a division or offshoot from a main stem.

Genes annotated directly: acts upstream of or within, ISO (6):
Sfrp1, Hoxd13, Bmp4, Esr1, Rxra, Bmp7

Identifier: GO:0060687
Parent terms: is a regulation of morphogenesis of a branching structure; is a regulation of morphogenesis of an epithelium; is a regulation of reproductive process
Regulates: regulates branching involved in prostate gland morphogenesis
